GO term: regulation of epithelial cell migration, open tracheal system
Species: Drosophila melanogaster
Database: Gene Ontology annotations
Description: Any process that modulates the frequency, rate or extent of epithelial cell migration, open tracheal system.
Identifier: GO:2000274
Parent terms: is a regulation of epithelial cell migration
Regulates: regulates epithelial cell migration, open tracheal system
Aspect: biological process
Evidence codes: IMP mutant phenotype

Genes annotated directly (10):
- sli (slit): involved in, IMP PMID:12397103
- ptc (patched): involved in, IMP PMID:24651658
- robo2 (roundabout 2): involved in, IMP PMID:12397103
- ple (pale): involved in, IMP PMID:17585895
- Pu (Punch): involved in, IMP PMID:17585895
- robo1 (roundabout 1): involved in, IMP PMID:12397103
- Catsup (Catecholamines up): involved in, IMP PMID:17585895
- hh (hedgehog): involved in, IMP PMID:24651658
- Stam (Signal transducing adaptor molecule): involved in, IMP PMID:20422006
- Hrs (Hepatocyte growth factor regulated tyrosine kinase substrate): involved in, IMP PMID:20422006
